Relations of Homo sapiens C11orf68 in curated interaction databases, through Pathway Commons

C11orf68 interacts with CSDE1 (BioGRID) [PMID 21516116]; EIF4H (IntAct/BioGRID/HPRD) [PMID 16189514, 25416956, 31515488, 32296183]; HNF4A (BIND) [PMID 14988562]; KCNE3 (IntAct/BioGRID) [PMID 21900206]; KLF15 (IntAct/BioGRID) [PMID 32296183]; MEOX2 (BioGRID) [PMID 32296183]; MTCL1 (BioGRID) [PMID 32296183]; NONO (IntAct/BioGRID) [PMID 25416956, 32296183]; PHETA1 (IntAct/BioGRID) [PMID 32296183]; PRNP (IntAct/BioGRID) [PMID 29791485]; REL (IntAct/BioGRID) [PMID 25416956, 32296183]; SDCBP (IntAct/BioGRID) [PMID 25416956, 32296183]; SH3GL3 (IntAct/BioGRID/HPRD) [PMID 16169070]; STRAP (IntAct/BioGRID) [PMID 28514442, 33961781]; TRAPPC2L (IntAct/BioGRID) [PMID 32296183]; TRIM67 (BioGRID) [PMID 36215168]; ZNF341 (IntAct/BioGRID) [PMID 32296183]; ZNF512B (IntAct/BioGRID) [PMID 32296183].